abnormal cranial neural crest cell morphology
Mus musculus (genes given as human orthologs), Harmonizome dataset MPO Gene-Phenotype Associations

any structural anomaly of the neural crest cells (NCCs) originating in the anterior part of the developing embryo and residing between the mid-diencephalon and the forming hindbrain; cranial NCCs migrate dorsolaterally to form the craniofacial mesenchyme that differentiates into various craniofacial cartilages and bones, cranial neurons, glia, and connective tissues of the face; these cells enter the pharyngeal pouches and arches where they give rise to thymic cells, bones of the middle ear and jaw (mandible), and the odontoblasts of the tooth primordia; like their counterparts in the trunk, cranial NCCs also contribute to the developing peripheral nervous system, along with the pigmented cell (i.e. melanocyte) lineage (Mammalian Phenotype Ontology, MP_0012754)

Link: http://www.informatics.jax.org/searches/Phat.cgi?id=MP:0012754
Set type: phenotype
Association: gene-phenotype associations from phenotyping studies of knockout mice
Measurement: association by various assays depending on phenotype

Genes (3):
- SIX1 (SIX homeobox 1)
- PDGFRA (platelet derived growth factor receptor alpha)
- EFNB2 (ephrin B2)
